# phosphatidylinositol-3-phosphate binding (GO:0032266)

Organism: Caenorhabditis elegans
Source: WormEnrichr library GO Molecular Function GeneRIF
Set type: genes linked to the term through PubMed papers that mention both

Genes (12):
- ced-1 (Cell death abnormality protein 1)
- mig-14 (Protein wntless homolog)
- mtm-1 (Phosphatidylinositol-3,5-bisphosphate 3-phosphatase mtm-1)
- mtm-3 (Phosphatidylinositol-3,5-bisphosphate 3-phosphatase MTMR3)
- mtm-6 (Phosphatidylinositol-3,5-bisphosphate 3-phosphatase MTMR6;phosphatidylinositol-3,5-bisphosphate 3-phosphatase)
- mtm-9 (Myotubularin-related protein 9)
- rab-5 (small monomeric GTPase)
- sorf-1 (Suppressor of organelle fusion 1)
- sorf-2 (Suppressor of organelle fusion 2)
- tbc-2 (PH domain-containing protein)
- unc-108 (Ras-related protein Rab-2)
- vps-34 (Phosphatidylinositol 3-kinase catalytic subunit type 3)
